PMC4149353-pone.0102909.s002.xlsx-Striatum NonPD DOWN-Symbol
Homo sapiens, Enrichr library Rummagene signatures

Study: PMC4149353
Set type: gene sets mined from supplementary tables of open-access papers
Resource: https://rummagene.com/

Labelled down (1546):
A2M, AATF, ABCA1, ABCA5, ABCA8, ABCB1, ABCB4, ABCC2, ABCD3, ABCE1, ABCG2, ABCG5, ABI3, ABTB3, ACHE, ACIN1, ACLY, ACOT11, ACP4, ACTR3, ACVR1C, ACVRL1, ACY3, ADAM10, ADAMTS5,
ADCY5, ADCYAP1R1, ADGRF5, ADGRL4, ADH1A, ADH1B, ADH1C, ADI1, ADM, ADORA2A, ADPGK, AEN, AFAP1L2, AGR2, AGTR1, AGXT2, AHSA1, AKAP3, AKAP7, AKR1C1, AKR1C2, AKR1C3, AKR1C4, AKTIP, ALAS2,
ALCAM, ALDH1A3, ALPG, ALPI, ALPP, AMHR2, AMIGO2, AMOT, AMOTL1, ANGPT2, ANGPTL8, ANKEF1, ANKRD26, ANKRD29, ANKRD34C, ANKRD37, ANKRD40, ANKRD50, ANKRD53, ANKRD55, ANLN, ANO10, ANO2, ANO3, ANO4,
ANP32B, ANTXR1, ANXA13, ANXA2, ANXA2P2, AOC3, AP3B1, AP3M1, APBB2, APOC1, APOC3, APOE, ARG1, ARHGAP19, ARHGAP28, ARHGAP31, ARHGAP36, ARHGEF6, ARPP19, ART4, ARTN, ARX, ASF1A, ASIC1, ASIC4,
ASPG, ASRGL1, ASXL2, ATE1, ATF2, ATG4A, ATG4C, ATG9B, ATOH8, ATOSA, ATP10B, ATP13A5, ATP2A1, ATP6V0E1, ATP8A1, ATP8B4, ATPSCKMT, AURKB, AUTS2, AVEN, B4GALNT2, B9D2, BAG2, BARX2, BATF,
BAZ1B, BAZ2B, BBOF1, BCAS1, BCAT1, BCHE, BCL2, BCO2, BCR, BDH2, BEND4, BEND7, BFAR, BIN2, BIRC7, BLM, BLMH, BMPR1B, BPIFA2, BPIFA3, BROX, BST1, BTN2A1, BTN2A2, BTN2A3P,
C2CD4B, C8B, CA1, CA12, CA14, CA2, CA6, CA8, CAB39, CABLES1, CABYR, CACNA2D2, CADPS, CALB1, CALB2, CALCRL, CALD1, CALHM4, CALHM5, CAMKMT, CAND1, CAPRIN2, CARMIL3, CASC3, CASP7,
CATSPERZ, CBLB, CBLN1, CCDC148, CCDC171, CCDC25, CCDC27, CCDC33, CCDC39, CCDC42, CCDC78, CCDC87, CCDC88B, CCDC88C, CCDC90B, CCL24, CCL27, CCNE2, CCP110, CCSER1, CCT3, CCT5, CD164, CD177, CD22,
CD274, CD36, CD3G, CD93, CD99, CDC25A, CDC42EP3, CDC73, CDH18, CDH7, CDK6, CDK8, CDKN2AIP, CDO1, CDR2L, CDV3, CECR2, CELF6, CERK, CERS6, CFAP276, CFAP74, CFL2, CGAS, CHD7,
CHODL, CHORDC1, CHRM2, CHRNA5, CHST15, CKS2, CLCA4, CLCN1, CLCN3, CLCN6, CLDN20, CLDN8, CLDND2, CLEC4G, CLGN, CLK1, CLNK, CLOCK, CLVS1, CMTM6, CNDP1, CNFN, CNKSR3, CNOT6, CNOT8,
CNTN1, CNTNAP4, COCH, COL11A2, COL1A1, COL6A6, COL7A1, COL9A2, COQ10A, CPB1, CPEB2, CPLANE2, CPM, CPQ, CPS1, CPSF6, CRABP1, CRABP2, CRACD, CREB3L2, CRNKL1, CRYBB2, CRYBG3, CRYGN, CRYZ,
CSH1, CSH2, CSHL1, CSN2, CSRNP2, CST11, CTNNA3, CTNNBL1, CTPS1, CTRC, CTSZ, CTTNBP2, CTXN3, CXCL1, CXCL11, CXCL2, CXCL3, CXCR2, CXCR4, CYB5R1, CYBRD1, CYP2A13, CYP2A6, CYP2A7, CYP2C18,
CYP2C19, CYP2C9, CYP2J2, CYP2W1, CYP39A1, CYP4A11, CYP4A22, CYP4V2, CYP7B1, CYYR1, DAAM2, DAB2, DAPL1, DAXX, DCAF12L1, DCAF12L2, DCAF17, DCBLD2, DCHS1, DDR2, DDX3Y, DDX43, DDX50, DDX52, DEFA5,
DENND2A, DEPTOR, DES, DFFB, DGKD, DHRS1, DHX38, DHX40, DIP2B, DIS3L, DISP1, DKK1, DLAT, DLC1, DLX2, DLX5, DLX6, DMBT1, DMRTA1, DMRTA2, DNAAF11, DNAH11, DNAH17, DNAH2, DNAH7,
DNAI1, DNAJA1, DNAJA4, DNAJB1, DNAJB11, DNAJB4, DNAJB6, DNAJC15, DNAJC21, DNER, DNM3, DNTTIP2, DOCK1, DOCK9, DPEP3, DPH3, DPH3P1, DPY19L2, DPY19L2P1, DPY19L2P2, DPY19L3, DPYSL5, DQX1, DRC10, DST,
DYNC1LI1, DYNC1LI2, DYNLL2, EAF2, EBF1, EBF4, ECD, ECE2, ECEL1, ECM1, ECM2, EDN1, EDNRB, EEF1E1, EFCAB12, EFCAB14, EFNA4, EGFL6, EIF1AX, EIF1AY, EIF2AK1, EIF3A, ELMO3, ELOVL2, ELOVL7,
EMCN, ENAM, ENOX2, ENPP2, ENPP5, ENPP6, ENPP7, ENTPD3, ENTPD5, EPB41L2, EPB41L3, EPC1, EPCAM, EPHA2, EPHA5, EPM2A, EPN2, EPS8, ERMAP, ERMN, ERP44, ETNPPL, ETV1, EVI2A, EXOC5,
EXTL2, EYA1, F10, F11, F5, F7, FABP6, FAM110B, FAM114A2, FAM117A, FAM170B, FAM185A, FAM24A, FAM24B, FAM91A1, FAP, FBH1, FBLN1, FBXL7, FBXO30, FBXW4, FCGR2A, FCGR2B, FCGR2C, FEM1C,
FERMT1, FGF1, FGF13, FGF8, FHOD1, FICD, FIGN, FLT4, FMO2, FNBP1L, FNDC3A, FOLR2, FOLR3, FOXD1, FOXF1, FOXQ1, FRMD4B, FRMPD1, FRZB, FSIP1, FTCD, FXN, FZD4, GAB1, GAB2,
GAB3, GAB4, GABRE, GABRG3, GALNT13, GALNT7, GAREM2, GARIN1A, GARIN4, GATA6, GBX2, GCGR, GCH1, GCNT4, GDF10, GDF11, GDF2, GDF5, GDPD2, GFPT1, GFRA3, GGH, GGT6, GGTA1, GH1,
GH2, GIMAP4, GIMAP6, GIMAP7, GIN1, GJA1, GJA4, GJB4, GJB6, GJD2, GJD4, GLI3, GLRA1, GMFB, GMFG, GMNN, GNA13, GNPAT, GOLGA4, GOLGB1, GOLPH3L, GPBP1L1, GPC5, GPD1, GPR143,
GPR17, GPR35, GPR83, GPR88, GPRC5A, GPX3, GRAMD2A, GRAP2, GRB14, GRID2, GRK5, GRPR, GSPT2, GUCY1A2, GULP1, H1-8, HACD3, HAND2, HAO2, HAPSTR1, HAUS6, HBB, HBD, HDDC2, HEATR6,
HECTD3, HEG1, HENMT1, HERC3, HEXIM1, HEXIM2, HEY1, HEY2, HEYL, HIBCH, HIGD1B, HIP1, HIPK2, HIPK3, HLA-DQA1, HLA-DQA2, HMCN2, HMGB4, HNF1A, HNRNPH3, HOMER2, HOOK2, HP, HPR, HPSE2,
HSD11B2, HSP90B1, HSP90B2P, HSPA1A, HSPA1L, HSPA4L, HSPA5, HSPA8, HSPB6, HSPB9, HTR2C, HTR3B, HTRA1, HYCC1, IAPP, ICMT, IDH3A, IER3, IFI27, IFI27L1, IFI27L2, IFNB1, IGF1, IGF2BP2, IGIP,
IGSF1, IGSF10, IGSF5, IK, IKZF5, IL12A, IL13, IL15, IL17F, IL2RG, IL36A, IL4R, INA, INHBB, INPP4B, INS, INSYN2A, INTS13, INVS, IQCC, IQSEC3, IRAG1, IRX2, IRX3, ISL1,
ISM1, ISOC1, ITGAM, ITGB3BP, ITM2A, ITPKB, ITPKC, ITSN2, IVNS1ABP, IWS1, IZUMO2, JADE3, JAK1, JAKMIP2, JAM2, JKAMP, JMJD6, JSRP1, KANK2, KANK4, KANSL1L, KAZN, KBTBD2, KCNA6, KCND1,
KCND2, KCNE5, KCNG1, KCNH2, KCNH4, KCNJ10, KCNJ16, KCNJ2, KCTD21, KCTD6, KDM5D, KDM7A, KDR, KIAA1328, KIF13A, KIF13B, KIF1C, KIF21B, KIF2A, KIF5B, KL, KLF3, KLHDC8A, KLHL13, KLHL3,
KLHL4, KLHL5, KLHL9, KLK11, KLK14, KLK6, KLKB1, KNSTRN, KRT23, KRT25, KRT81, KRTAP9-2, KRTAP9-3, KRTAP9-4, KRTAP9-6, KRTAP9-7, KRTAP9-8, KRTAP9-9, LAMA2, LAMP2, LATS2, LAYN, LCN2, LCN8, LCP1,
LDAH, LDHB, LDHC, LEF1, LELP1, LENG1, LEO1, LGI1, LGI2, LGR5, LGR6, LHCGR, LHX5, LHX6, LHX8, LIM2, LIMCH1, LIPG, LMAN1, LMAN2L, LOXHD1, LOXL1, LPAR1, LPL, LPXN,
LRCH2, LRP2, LRRC32, LRRC36, LRRC49, LRRC8D, LRRN1, LRTM2, LUZP2, LYPD1, LYPD6, LYPD6B, LYSMD1, LYVE1, MAGEL2, MAJIN, MAK16, MALT1, MAML2, MAMSTR, MANF, MAOA, MAP4, MAP4K1, MAP4K4,
MAP9, MAPDA, MARVELD1, MARVELD3, MBP, MC4R, MCM7, ME2, MED23, MEDAG, MEGF10, MEGF11, MEGF6, MEIS1, MEPE, MESP2, METAP1, METTL1, MEX3C, MFN1, MGME1, MIB1, MICA, MICB, MID1,
MID1IP1, MID2, MIEF1, MINDY3, MIS12, MLKL, MLYCD, MMD2, MMGT1, MMP27, MMP8, MN1, MOB3C, MOBP, MOCS2, MORC4, MORN1, MPDZ, MPHOSPH6, MPPED2, MRPL19, MRPL35, MRPL42, MRPS22, MRPS6,
MS4A14, MSANTD2, MSANTD4, MSH6, MTFP1, MTHFD2L, MTMR10, MTMR2, MTRR, MTSS2, MTUS1, MUC17, MUTYH, MYADML2, MYBL1, MYBPC1, MYF6, MYH11, MYH13, MYL2, MYLK, MYO1B, MYO1D, MYO5B, MYOF,
MYOM1, MYOT, MYOZ3, MYRFL, MYT1, NACA, NAGS, NANOS1, NCAM2, NCAPG, NCK1, NCOA2, NCOA4, NCOA5, NCR1, NDN, NDRG1, NDST4, NEB, NEBL, NEDD4, NEFH, NEK7, NEK9, NETO2,
NFYA, NGFR, NHLH1, NID1, NINL, NIPA1, NIPAL3, NKAIN4, NKX2-1, NLGN1, NLGN4X, NLGN4Y, NLRC4, NMD3, NME8, NMUR2, NOC3L, NOL11, NOL8, NOTCH4, NPY, NPY5R, NR0B2, NR2F2, NRG1,
NRIP2, NSRP1, NSUN3, NTN5, NTRK1, NTS, NTSR1, NTSR2, NUCLEOLIN, NUDT16, NUDT17, NUP210L, NXF1, NXF3, NXN, NYAP1, OCRL, OGDHL, OGFRL1, OLFM4, OLFML3, OLIG1, OMD, ONECUT2, OR10A2,
OR10A5, OR1C1, OR2K2, OR2L13, OR2W1, OR51B4, OR51B6, OR51E1, OR5I1, OR7A10, OR7A17, ORMDL1, OSBP, OSBPL8, OSBPL9, OSGIN1, OTULIN, OXSM, OXTR, P2RY14, P3H3, PABPC1L, PALS1, PANK1, PANX1,
PAPOLA, PAPPA, PAPSS2, PAQR6, PAQR8, PAQR9, PARD3, PARD3B, PASK, PAX9, PBX3, PCBD1, PCBD2, PCDH18, PCDHGA10, PCOLCE, PCP4, PCTP, PDE1C, PDE4B, PDE6A, PDE6G, PDE9A, PDGFRA, PDGFRL,
PDIA3, PDIA4, PDLIM1, PDYN, PEBP4, PELI2, PENK, PERP, PEX12, PEX6, PGAP1, PGLYRP4, PGR, PHF7, PHKA1, PHYHIPL, PIEZO2, PIK3C2A, PIK3CA, PIPOX, PIRT, PIWIL2, PKIB, PKLR, PKP4,
PLA2G2E, PLA2G3, PLA2G4A, PLA2G5, PLAC8L1, PLAT, PLCB4, PLCZ1, PLD1, PLD5, PLD6, PLEKHB1, PLEKHG6, PLEKHN1, PLIN1, PLIN4, PLOD1, PLP1, PNLDC1, PNMT, PNN, PNP, PNPT1, POC5, PODN,
POGK, POLA1, POMC, POMK, PON1, PON3, POPDC1, PPARA, PPIC, PPM1E, PPP1R1A, PPP1R26, PPP1R3C, PPP2R5A, PPRC1, PPTC7, PRAP1, PRB1, PRB2, PRB3, PRB4, PRELID3B, PRELP, PREX2, PRH1,
PRH2, PRICKLE3, PRIMA1, PRKAR2B, PRKCH, PRKD2, PRKG2, PRKX, PRKY, PRLHR, PRM3, PROCA1, PRP4K, PRPF38A, PRPH2, PRRG1, PRSS50, PRUNE2, PSAPL1, PSCA, PSD2, PSMC3IP, PSMD6, PTBP2, PTCH1,
PTCHD1, PTDSS1, PTGER2, PTGES3, PTH1R, PTPN11, PTPN7, PTPRD, PTPRG, PUS7L, PVRIG, PYROXD1, PYY, PYY3, PZP, QPCT, QSER1, RAB10, RAB18, RAB2B, RAB31, RAB3B, RAB3C, RAB3IL1, RAB3IP,
RABEP1, RADX, RAI14, RALB, RALGAPA2, RALYL, RANBP17, RANBP3L, RAP1GDS1, RASD2, RASGRP3, RASSF2, RASSF7, RAVER2, RBM19, RBMS1, RBMS3, RBMX, RBP2, RBPMS2, RCC2, RCHY1, RCN2, RCSD1, RDH12,
RDX, REEP1, RELCH, RELN, RERGL, RFK, RFTN2, RGS17, RGS2, RGS5, RGS9, RHO, RIC8B, RIGI, RIMKLB, RIPOR3, RND2, RNF128, RNF144B, RNF20, RNF217, RNF39, RNF43, ROBO4, ROPN1L,
RPGR, RPL37A, RPL37AP8, RPS20, RPS27A, RPS4X, RRAGC, RRAS2, RSPH6A, RSPO4, RSPRY1, RTL9, RTN4RL2, RUNDC3B, RUVBL1, RXRG, RYR3, S1PR1, S1PR3, SALL2, SAMD11, SAMD4A, SAP18, SASH1, SAV1,
SAXO1, SC5D, SCAPER, SCFD2, SCGB2A1, SCGB2A2, SCN3A, SCN5A, SCN7A, SCN8A, SCT, SDC4, SDF2L1, SDSL, SEC11A, SELE, SELENOP, SEMA3C, SEMA3E, SEMA4D, SERBP1, SERINC2, SERPINH1, SESN3, SETD7,
SEZ6L, SGCA, SH3BGR, SH3BGRL2, SH3BGRL3, SH3D19, SH3PXD2A, SH3RF2, SHE, SHISA3, SHISA6, SHISAL2A, SHTN1, SIL1, SIRAL1, SIRPB1, SIRPG, SIRT1, SIRT5, SIX3, SKA2, SLA2, SLC10A4, SLC12A1, SLC12A2,
SLC14A1, SLC15A2, SLC16A11, SLC16A14, SLC17A8, SLC18A2, SLC18A3, SLC1A1, SLC1A4, SLC1A7, SLC22A10, SLC22A15, SLC22A2, SLC22A25, SLC22A8, SLC22A9, SLC24A3, SLC25A1, SLC26A8, SLC2A13, SLC2A14, SLC2A3, SLC32A1, SLC33A2, SLC35D3,
SLC35G2, SLC37A1, SLC38A2, SLC39A11, SLC39A6, SLC40A1, SLC41A1, SLC41A2, SLC46A3, SLC4A11, SLC4A4, SLC52A1, SLC52A2, SLC5A11, SLC5A3, SLC5A6, SLC5A7, SLC67A1, SLC6A1, SLC6A15, SLC8A3, SLCO1A2, SLITRK6, SLX9, SMAD7,
SMARCAD1, SMARCC1, SMC2, SMCO4, SMCP, SMIM10L1, SMIM15, SMOC1, SMOC2, SNTB1, SNTG1, SNX14, SNX16, SNX19, SNX25, SNX27, SNX31, SNX33, SNX6, SNX7, SOAT2, SOWAHC, SOX11, SOX13, SOX14,
SOX6, SOX7, SP1, SPACDR, SPAG8, SPARC, SPATA16, SPATA25, SPDL1, SPEF2, SPESP1, SPHKAP, SPNS3, SPOPL, SPP2, SPPL2C, SPR, SPRED1, SPRR3, SPRY4, SRBD1, SRPK1, SRPX, SRPX2, SRRM1,
SRRT, SSBP2, SSC5D, SST, SSX1, SSX2, SSX2B, SSX3, SSX4, SSX4B, SSX5, SSX6P, SSX7, SSX8P, SSX9P, ST13, ST13P4, ST13P5, ST18, ST6GALNAC3, ST8SIA2, STAC, STAP2, STAR, STARD10,
STARD8, STEAP1, STEAP1B, STING1, STMN2, STRAP, SUCLG2, SUGCT, SULT1B1, SUPT3H, SUSD2, SYF2, SYNDIG1L, SYNE4, SYNGR4, SYNM, SYPL1, SYPL2, SYT14, SYT2, SYT8, SYT9, SYTL4, TAC1, TAC4,
TACR1, TAF12, TAGLN, TAL2, TANC1, TBC1D19, TBC1D31, TBC1D4, TBCEL, TBCK, TBX15, TBXT, TCAP, TCF7L1, TCP11L1, TEK, TEKT3, TEKT5, TERT, TET1, TEX35, TEX44, TEX47, TGFB3, TGFBR2,
TGM5, TH, THAP2, THBS4, TICRR, TIGIT, TIMCC, TIMM8A, TINCR, TKTL2, TM4SF1, TM7SF3, TMCC3, TMED6, TMEM100, TMEM158, TMEM200A, TMEM212, TMEM239, TMEM255A, TMEM255B, TMEM260, TMEM39A, TMEM40, TMEM45A,
TMEM47, TMEM50B, TMEM64, TMEM79, TMEM97, TMOD4, TMPRSS4, TMTC1, TNFAIP6, TNFRSF10A, TNFRSF10B, TNFRSF10C, TNFRSF10D, TNFRSF21, TNKS, TNNC1, TNNI2, TNP1, TNS1, TNS3, TOM1L1, TOR1B, TP53BP2, TP53INP2, TP53TG5,
TP73, TPBG, TPPP2, TPRKB, TRAK2, TRANK1, TREML2, TRIL, TRIM40, TRIM41, TRIM58, TRIM62, TRIP10, TRPC3, TRPM3, TRPV6, TSLIG3A, TSPAN10, TSPAN12, TSPAN8, TSPYL5, TSSK2, TTC39A, TTN, TUBB6,
TUG1, TWSG1, TYW2, TYW3, UBE2F, UBL3, UBXN4, UCN3, UGT8, UPK3B, UPRT, URI1, USH1C, USP12, USP9Y, UST, UTRN, UTY, VAMP3, VASH1, VAT1, VAT1L, VCAM1, VCAN, VGLL3,
VIL1, VMA21, VPS26A, VRK2, VRTN, VTI1B, WBP1L, WDFY3, WDR26, WDR38, WHRN, WIPF1, WIPF2, WNK3, WNT10B, WSCD1, WWP1, XCL1, XCL2, XPC, XPO1, XPR1, XRCC4, XTBD1, XYLT1,
YES1, YIPF1, YTHDF3, ZBTB20, ZBTB33, ZBTB8A, ZC3H13, ZC3H8, ZCCHC12, ZCCHC18, ZCCHC24, ZCCHC3, ZEB1, ZFHX3, ZFHX4, ZFP28, ZFP3, ZFP57, ZFP91, ZIC1, ZIC3, ZMAT4, ZMYND12, ZNF185, ZNF239,
ZNF24, ZNF267, ZNF326, ZNF35, ZNF366, ZNF438, ZNF473, ZNF488, ZNF496, ZNF521, ZNF583, ZNF605, ZNF618, ZNF622, ZNF664, ZNF836, ZNF841, ZNF880, ZRANB3, ZSWIM6, ZWINT
